Organism: Mus musculus
Source: Alliance of Genome Resources disease annotations
Evidence codes: IEA electronic annotation

Associated genes (1):
- Pacsin3 (protein kinase C and casein kinase substrate in neurons 3): implicated via orthology, IEA based on PACSIN3 (Hsa)

Disease: congenital myopathy 27
A congenital myopathy characterized by exercise intolerance and early fatigue that has material basis in homozygous or compound heterozygous mutation in the PACSIN3 gene on chromosome 11p11.
Identifier: DOID:0061258
Synonyms: CMYO27
Parent terms: is a autosomal recessive disease; is a congenital myopathy
